Lactotransferrin (LTF)
Therapeutic Target Database, clinical trial target

Gene: LTF
Synonyms: Talalactoferrin; Lactoferrin; LF; Growth-inhibiting protein 12; GIG12
Class: Transferrin
EC number: EC 3.4.21.-
Function: Transferrins are iron binding transport proteins which can bind two Fe(3+) ions in association with the binding of an anion, usually bicarbonate.

Drugs by highest clinical status
Phase 4: Parecoxib (inhibitor)
Phase 3: Talactoferrin (modulator)
Phase 1/2: HLF 1-11 (modulator)
Terminated: Nimesulide (inhibitor)
Investigative: Alpha-D-Fucose (inhibitor); Nitrilotriacetic Acid (inhibitor); 3h-Indole-5,6-Diol (inhibitor); Lauric Acid (inhibitor); Fucose (inhibitor); Alpha-D-Mannose (inhibitor)
